Armcx2
Mus musculus, miEAA, miRTarBase mature

microRNAs (3):
- mmu-miR-15a-5p
- mmu-miR-26a-5p
- mmu-miR-9-5p
